Organism: Homo sapiens
Source: Harmonizome dataset CTD Gene-Chemical Interactions
Set type: chemical
Association: gene-chemical associations by manual literature curation
Measurement: association by literature curation

Genes (8):
FOSL1 JUN MAPK1 AKT1 JUNB SLC2A4 MAPK3 JUND

Set: methylarsine oxide
Link: http://ctdbase.org/detail.go?type=chem&acc=C080197
